GO0046488 phosphatidylinositol metabolic process
Mus musculus, miEAA, miRWalk GO mature

microRNAs (19):
- mmu-let-7b-5p
- mmu-miR-124-3p
- mmu-miR-149-5p
- mmu-miR-155-5p
- mmu-miR-15a-5p
- mmu-miR-181a-5p
- mmu-miR-181b-5p
- mmu-miR-19b-3p
- mmu-miR-24-3p
- mmu-miR-26a-5p
- mmu-miR-297a-5p
- mmu-miR-301b-3p
- mmu-miR-30e-5p
- mmu-miR-324-3p
- mmu-miR-340-5p
- mmu-miR-34b-5p
- mmu-miR-541-5p
- mmu-miR-758-3p
- mmu-miR-9-5p
